Organism: Rattus norvegicus
Source: Gene Ontology annotations
Aspect: molecular function
Evidence codes: IDA direct assay; IPI physical interaction

Genes annotated directly (2):
- Nrg2 (neuregulin 2): enables, IDA PMID:24218551
- Nucleolin (nucleolin multifunctional protein): enables, IPI with Erbb4 PMID:18523588

GO term: ErbB-4 class receptor binding
Binding to the protein-tyrosine kinase receptor ErbB-4/HER4.
Identifier: GO:1990631
Synonyms: HER4 receptor binding
Parent terms: is a signaling receptor binding
